Organism: Schizosaccharomyces pombe
Source: PomBase single-locus phenotype annotations

Genes whose perturbation gives this phenotype (1):
- naa30 (NatC N-acetyltransferase complex catalytic subunit Naa30): naa30-Y136A (amino_acid_mutation, Not assayed or wild type, Enzyme assay data) PMID:34019809; naa30-Y121F (amino_acid_mutation, Not assayed or wild type, Enzyme assay data) PMID:34019809

Phenotype: abolished peptide alpha-N-acetyltransferase activity
A molecular function phenotype in which the observed rate of peptide alpha-N-acetyltransferase activity is absent.
Identifier: FYPO:0007842
Synonyms: abolished protein N-terminal acetyltransferase activity; peptide alpha-N-acetyltransferase activity abolished
Parent terms: is a abolished catalytic activity; is a abnormal peptide alpha-N-acetyltransferase activity
